# metanephric mesenchyme development

Organism: Mus musculus
Source: Gene Ontology annotations
Aspect: biological process
Evidence codes: IDA direct assay; IEA electronic annotation; IMP mutant phenotype

The biological process whose specific outcome is the progression of a metanephric mesenchyme from an initial condition to its mature state. This process begins with the formation of metanephric mesenchyme and ends with the mature structure. Metanephric mesenchyme is the tissue made up of loosely connected mesenchymal cells in the metanephros.

Genes annotated directly (6):
- Osr1 (odd-skipped related transcription factor 1): involved in, IDA PMID:20171952
- Six1 (sine oculis-related homeobox 1): involved in, IMP PMID:17300925
- Six4 (sine oculis-related homeobox 4): involved in, IMP PMID:17300925
- Wt1 (WT1 transcription factor): involved in, IMP PMID:8395349
- Pkd2 (polycystin 2, transient receptor potential cation channel): involved in, IEA
- Pax2 (paired box 2): involved in, IDA PMID:20171952

Further genes annotated to more specific terms (6):
- Stat1 (signal transducer and activator of transcription 1)
- Shh (sonic hedgehog signaling molecule)
- Tcf21 (transcription factor 21)
- Bmp7 (bone morphogenetic protein 7)
- Smad4 (SMAD family member 4)
- Wnt4 (WNT family member 4)

Identifier: GO:0072075
Parent terms: is a kidney mesenchyme development; part of metanephros development
Child terms with annotated genes: metanephric mesenchyme morphogenesis (3); metanephric mesenchymal cell proliferation involved in metanephros development (3); metanephric mesenchymal cell differentiation (5); metanephric cap development (1)
